GOBP_POSITIVE_REGULATION_OF_PROTEIN_CATABOLIC_PROCESS
Homo sapiens, MSigDB 2026.2.Hs, GO biological process

positive regulation of protein catabolic process

Exact source: GO:0045732

Members (219):
ABCA2, ADAM8, ADAM9, ADRA2A, AKT1, AMER1, APC, APOE, APP, ASB11, ASB5, ASB9, ATG7, ATP5IF1, ATXN3, ATXN3L, AXIN1, AXIN2, BAG2, BAG6, BARD1, BBS7, BCAP29, BCAP31, C4BPA,
C4BPB, CAV1, CAV3, CBFA2T3, CCDC22, CCDC6, CD81, CDC20, CDC20B, CDK1, CDKN1B, CEBPA, CLU, COP1, CREBRF, CSNK1A1, CSNK1D, CSNK1E, CSNK2A1, CSNK2A3, CTSC, CUL4A, DAB2, DAB2IP, DACT1,
DAOA, DCAF1, DDA1, DDB1, DDRGK1, DET1, DNAJB2, DTL, DVL1, ECSCR, EGF, EGLN2, ELOB, EZR, FAF1, FBXW7, FBXW8, FMR1, FOXO1, FURIN, FZR1, GABARAP, GGA3, GPC3, GSK3A,
GSK3B, HAMP, HECTD1, HERPUD1, HSP90AA1, HSPA1A, HSPA1B, HSPA5, HSPBP1, IDE, IFNG, IKBKG, IL1B, KCNE2, KEAP1, KLHL40, L3MBTL3, LAPTM5, LDLR, LRP1, LRP2, LRRK2, MAPK9, MARCHF2, MDM2,
MIR181B1, MSN, MTOR, MYLIP, NDUFA13, NEDD4, NEDD4L, NEURL3, NFE2L2, NKD1, NKD2, NOP53, NRDC, NSF, NUB1, NUPR1, OAZ1, OAZ2, OAZ3, OSBPL7, PABIR1, PABIR2, PABIR3, PACSIN3, PAQR3,
PCSK9, PIAS1, PLK1, PLK2, PLK3, PPEF1, PPP2R3A, PRICKLE1, PRKN, PSEN1, PSMC2, PSMC3, PSMC5, PSMC6, PSMD10, PTEN, PTK2, PTK2B, PYHIN1, RAB7A, RACK1, RAD23A, RBX1, RCHY1, RDX,
RFPL1, RHBDD1, RILP, RNF128, RNF139, RNF180, RNF185, RNF41, RNFT1, RNFT2, SEC22B, SET, SGSM3, SGTA, SH3D19, SH3RF2, SIK2, SIRT1, SIRT2, SIRT6, SMAD7, SMURF1, SNF8, SNX1, SNX33,
SNX9, SOCS4, SOCS5, SORL1, SOX17, STUB1, STX5, SUMO1, SUMO2, TAF1, TF, TGFB1I1, TIPARP, TMEM259, TMTC3, TMX1, TNF, TNFAIP3, TNFRSF1B, TNFSF12, TRAF7, TREM2, TRIB1, TRIB2, TRIB3,
TRIM32, UBQLN1, UBQLN2, UBR3, UBXN2A, UFL1, USP13, USP5, VCP, VGLL4, VIP, VPS11, VPS28, VPS35, WNT5A, XBP1, ZER1, ZNF268, ZYG11B
